Organism: Homo sapiens
Source: Harmonizome dataset GeneRIF Biological Term Annotations
Set type: biological term
Association: gene-biological term associations from literature-supported statements describing functions of genes
Measurement: association by literature curation

Genes (803):
ABCA1, ABCB1, ABCB6, ABCG2, ABHD12, ABL1, ACADVL, ACE, ACHE, ACP1, ACTG1, ACVR2A, ADA, ADAMTS13, ADAMTS8, ADH1B, ADM, AFP, AGTR1, AGTR2, AHI1, AIM2, AIRE, AK1, AKAP12,
AKR7A2, AKT1, AKT2, ALDH1A1, ALDH1A3, ALDH2, ALG6, ALK, ALOX5, ALPL, AMER1, ANKRD30A, ANOS1, ANXA1, AP2S1, APAF1, APC, APEX1, APOA1, APOA5, APOB, APOE, APP, AR, ARID1A,
ARMC5, ARMS2, ASL, ASMT, ASXL1, ATG16L1, ATM, ATP1A2, ATP1A3, ATP2B1, ATP7B, ATR, ATRX, ATXN1, ATXN3, AURKA, AXL, AZF1, B3GAT1, BAG3, BAP1, BAX, BCL2, BCL2L10, BCL6,
BCR, BDNF, BEST1, BIN1, BIRC5, BIRC7, BLID, BLM, BLNK, BMP3, BMP4, BMP6, BMP7, BMPR2, BRAF, BRCA1, BRCA2, BRINP1, BTBD9, BTG4, C2, C3, C9orf72, CACNA1A, CADM1,
CALCA, CALCRL, CALR, CAPN3, CASK, CASP1, CAT, CAV1, CAV2, CAV3, CBL, CBS, CCL4L1, CCL4L2, CCL5, CCN1, CCND1, CCND2, CCNE1, CCR5, CCR7, CD34, CD44, CD81, CD82,
CDH1, CDH11, CDH13, CDH3, CDK4, CDKN1A, CDKN1B, CDKN2A, CDKN2B, CEACAM5, CEBPA, CEP290, CETP, CFH, CFLAR, CFTR, CGB3, CHEK1, CHEK2, CHFR, CHGA, CHKA, CHRM3, CIMIP1, CLDN1,
CMTM5, CNGA3, CNGB3, COL1A1, COL7A1, COL9A2, COMT, COX17, CRABP1, CREB1, CREBBP, CRP, CSAG2, CST6, CTAG1B, CTCF, CTDSPL, CTLA4, CTNNB1, CUL1, CX3CR1, CXCL12, CXCR4, CYP19A1, CYP1A2,
CYP1B1, CYP21A2, CYP27B1, CYP2A6, CYP2B6, CYP2C19, CYP2C8, CYP2C9, CYP2E1, CYP3A4, CYP3A5, CYP46A1, CYP4V2, CYP7B1, DAB2, DAG1, DAPK1, DAPK2, DAZ1, DCBLD2, DCC, DDX43, DDX56, DEK, DES,
DHCR7, DKC1, DKK1, DLC1, DLEC1, DMBT1, DNMT1, DNMT3A, DNMT3B, DOC2B, DPY19L2, DRD1, DRD4, DTNBP1, DUOX1, DUOX2, E2F1, E2F4, EBF3, ECRG4, EDA2R, EDARADD, EDNRB, EGFR, EIF2AK3,
ELF3, EML4, ENPP1, EPB41L3, EPCAM, EPHA1, EPHB2, EPHX1, EPO, ERBB2, ERCC2, ERG, ESR1, ESR2, ETV3, ETV6, EWSR1, F2, F2R, F5, F7, F8, FAS, FASLG, FASN,
FBXW7, FCGR2A, FCGR3A, FCGR3B, FGFR1, FGFR2, FGFR3, FH, FHIT, FKBP5, FKRP, FLG, FLT1, FLT3, FOLH1, FOXC2, FOXO1, FOXO3, FSHB, FSHR, FTO, FUBP1, FUS, G6PD, GABRG2,
GALC, GAS6, GATA1, GATA2, GATA4, GATA5, GBA1, GBA2, GC, GDAP1, GDF10, GH1, GIGYF2, GJA5, GJB1, GJB2, GLUD1, GNA11, GNAQ, GNAS, GNG7, GOT1, GP1BA, GP6, GPC3,
GPER1, GPT, GRM1, GRN, GSN, GSTM1, GSTM3, GSTP1, GSTT1, GZMB, H19, H3-3A, H3C2, HAMP, HAND1, HAS1, HBA2, HBB, HDAC11, HDAC2, HFE, HIC1, HIPK2, HJV, HK1,
HLA-A, HLA-B, HLA-C, HLA-DMA, HLA-DMB, HLA-DPB1, HLA-DQA1, HLA-DQB1, HLA-DRB1, HLA-E, HMBS, HNF1A, HOPX, HOXA9, HOXB13, HP, HPSE, HRAS, HSPA4, HTR1A, HTR1B, HTR2A, HTR2C, HTRA1, IDH1,
IDH2, IFNG, IFNGR1, IFNL3, IGF1, IGF1R, IGF2, IGFBP7, IGH, IL10, IL12B, IL12RB2, IL13, IL15, IL1B, IL1RN, IL4, IL6, IMPDH1, IMPDH2, ING4, INSIG2, IRF1, IRF6, IRX1,
ITGB3, ITIH1, JAK2, JARID2, JAZF1, KCND2, KCND3, KCNE1, KCNQ1, KHSRP, KIF1A, KIR2DS1, KIR2DS5, KIR3DL1, KIR3DS1, KISS1, KISS1R, KIT, KLF11, KLF4, KLF6, KLHL40, KLK3, KLRC1, KMT2A,
KRAS, KRT7, L1RE1, LCT, LDHB, LDLR, LDOC1, LEP, LGI1, LGI4, LGR5, LHB, LHCGR, LHX2, LITAF, LMAN1, LMNA, LOXL2, LPL, LRIG1, LRP1B, LRRC4, LRRK1, LRRK2, LTA,
LTC4S, LTF, LZTS1, MAD2L1, MAGEA3, MAML2, MAN1B1, MAP3K3, MAPT, MBL2, MC1R, MC4R, MCM2, MDM2, MECP2, MED12, MEFV, MEN1, MET, MFN2, MGMT, MICA, MICB, MIR29A, MIR30A,
MIR31, MIR34B, MIR34C, MIR874, MKI67, MLH1, MMACHC, MMP1, MMP2, MMP9, MMUT, MORC3, MPG, MPO, MS4A1, MSH2, MSH3, MSH6, MSMB, MT-ATP6, MT1G, MT3, MTA1, MTHFR, MTOR,
MUC1, MUC16, MUTYH, MVK, MYBPC3, MYC, MYCN, MYH9, MYO7A, MYO9B, MYOCD, MYOD1, NAT2, NDRG1, NECTIN2, NEUROD1, NF1, NF2, NFE2L2, NFKB1, NFKBIA, NIPBL, NIT1, NLRP3, NLRP7,
NOD2, NOP53, NOS3, NOTCH1, NOTCH2, NOTCH3, NPHS2, NPM1, NPPA, NPPB, NPY1R, NQO1, NR0B1, NR0B2, NR3C1, NR5A1, NRAS, NRXN1, NTRK2, NTRK3, OPA1, OSCP1, OTOF, PAH, PARL,
PAX5, PAX6, PAX8, PBRM1, PCDH10, PCDH11Y, PCDH19, PDE6B, PDGFRA, PDHB, PDPN, PEBP1, PEG3, PER3, PIK3CA, PIK3CG, PIK3R1, PINK1, PIP, PITX1, PLA2G7, PLAG1, PLN, PMP22, PMS2,
POLE, POLG, PON1, POPDC1, POPDC3, PPARA, PPARG, PPP2R1A, PPP2R1B, PQBP1, PRDM2, PRDM5, PRDX1, PRF1, PRICKLE1, PRKAR1A, PRKN, PRNP, PROC, PROCR, PROM1, PROS1, PRPH2, PRRT2, PRSS3,
PSEN1, PSEN2, PSMA6, PSMC4, PTCH1, PTEN, PTGS2, PTPN11, PTPN22, PTPRJ, PTPRN, PVR, PYCARD, RAC1, RAI1, RARB, RARRES1, RASL10A, RASSF1, RASSF10, RASSF5, RASSF6, RASSF7, RAX, RB1,
RBCK1, RECQL4, REL, RELA, RET, RETN, RGMA, RHCE, RHD, RHO, RHOBTB1, RHOBTB2, RHOC, RIT1, RLN2, RPS27, RPS6KA6, RRM2, RUNX1, RUNX2, RXFP2, RYR1, S100A2, S100A4, S100A9,
SAG, SAT1, SCD, SCGB1A1, SCGB3A1, SCN1A, SCN5A, SDHB, SDHD, SELENBP1, SERPINA1, SERPINC1, SERPINE1, SETD5, SETDB1, SETX, SFRP1, SFRP2, SFRP5, SFTPD, SH2D1A, SH3GL2, SH3TC2, SHANK3, SHH,
SHMT1, SHOX, SHOX2, SKP2, SLC16A2, SLC18A2, SLC24A2, SLC26A4, SLC2A1, SLC2A2, SLC2A4, SLC37A4, SLC38A1, SLC3A1, SLC5A8, SLC6A4, SLC7A4, SLCO1B1, SMAD4, SMAD7, SMARCA2, SMARCA4, SMARCB1, SMC2, SMC4,
SMN1, SMN2, SNAI1, SOAT1, SOCS1, SOCS3, SOCS6, SOD1, SOD2, SOX1, SOX11, SOX2, SPA17, SPARC, SPAST, SPDEF, SPG11, SPG7, SPI1, SPINK1, SPINT2, SPP1, SRD5A2, SRSF2, SSPN,
STAT3, STK11, SURF1, SUZ12, SYK, SYNJ1, TACR3, TAF1, TARDBP, TARS1, TAS1R1, TAS1R3, TCF21, TCF4, TCF7L2, TCL1A, TERT, TET1, TET2, TFPI2, TGFB1, TGFBI, TGFBR1, TGFBR2, TH,
TIMP3, TLR2, TLR4, TLR5, TLR9, TLX1, TMLHE, TMPRSS2, TNF, TNFAIP3, TNFRSF10A, TNFRSF11A, TNFRSF14, TNFRSF4, TNFSF10, TNNI3, TNNT2, TOP2A, TP53, TP53BP2, TP63, TP73, TPH1, TPH2, TPI1,
TPM2, TPMT, TPP1, TRIM33, TRIT1, TRPM6, TRPM7, TSC1, TSC2, TSHB, TSHR, TSPAN12, TTR, TUBB1, TWIST1, TWSG1, TYMS, TYR, U2AF1, UBQLN2, UFD1, UGT1A1, UGT1A6, UGT1A7, UGT1A9,
UMODL1, UNC13D, VDR, VEGFA, VHL, VIM, VKORC1, VPS13B, VPS26A, VPS35, VWF, WDR11, WFS1, WIF1, WNT1, WNT3A, WNT5A, WRAP53, WT1, WWOX, XAF1, XIAP, YWHAE, YY1, ZAR1,
ZEB1, ZFYVE26, ZRSR2

Gene list: frequent
